Kinase: MAK (male germ cell associated kinase)
Species: Homo sapiens
Database: KEA3, PhosD.All library
Content: substrates predicted by PhosD

Predicted substrates (55):
- ABL1 (ABL proto-oncogene 1, non-receptor tyrosine kinase)
- ACTN1 (actinin alpha 1)
- BLK (BLK proto-oncogene, Src family tyrosine kinase)
- BLNK (B cell linker)
- BTK (Bruton tyrosine kinase)
- CAPN1 (calpain 1)
- CBL (Cbl proto-oncogene)
- CBLB (Cbl proto-oncogene B)
- CRK (CRK proto-oncogene, adaptor protein)
- CRKL (CRK like proto-oncogene, adaptor protein)
- CSK (C-terminal Src kinase)
- FGR (FGR proto-oncogene, Src family tyrosine kinase)
- FYN (FYN proto-oncogene, Src family tyrosine kinase)
- GRAP2 (GRB2 related adaptor protein 2)
- GRB2 (growth factor receptor bound protein 2)
- HCK (HCK proto-oncogene, Src family tyrosine kinase)
- INPP5D (inositol polyphosphate-5-phosphatase D)
- INPPL1 (inositol polyphosphate phosphatase like 1)
- ITK (IL2 inducible T cell kinase)
- ITSN1 (intersectin 1)
- ITSN2 (intersectin 2)
- LCK (LCK proto-oncogene, Src family tyrosine kinase)
- LCP2 (lymphocyte cytosolic protein 2)
- LYN (LYN proto-oncogene, Src family tyrosine kinase)
- NCK1 (NCK adaptor protein 1)
- NCK2 (NCK adaptor protein 2)
- PIK3R1 (phosphoinositide-3-kinase regulatory subunit 1)
- PIK3R2 (phosphoinositide-3-kinase regulatory subunit 2)
- PLCG1 (phospholipase C gamma 1)
- PTPN11 (protein tyrosine phosphatase non-receptor type 11)
- PTPN6 (protein tyrosine phosphatase non-receptor type 6)
- SH2B2 (SH2B adaptor protein 2)
- SH3BP2 (SH3 domain binding protein 2)
- SHC1 (SHC adaptor protein 1)
- SLA (Src like adaptor)
- SLA2 (Src like adaptor 2)
- SPTA1 (spectrin alpha, erythrocytic 1)
- SPTAN1 (spectrin alpha, non-erythrocytic 1)
- SRC (SRC proto-oncogene, non-receptor tyrosine kinase)
- STAP2 (signal transducing adaptor family member 2)
- STAT5A (signal transducer and activator of transcription 5A)
- STAT5B (signal transducer and activator of transcription 5B)
- SYK (spleen associated tyrosine kinase)
- TNS4 (tensin 4)
- TRAF4 (TNF receptor associated factor 4)
- TRAF6 (TNF receptor associated factor 6)
- TRIM21 (tripartite motif containing 21)
- TRIM8 (tripartite motif containing 8)
- TYK2 (tyrosine kinase 2)
- UBASH3A (ubiquitin associated and SH3 domain containing A)
- UBASH3B (ubiquitin associated and SH3 domain containing B)
- VAV1 (vav guanine nucleotide exchange factor 1)
- VAV2 (vav guanine nucleotide exchange factor 2)
- YES1 (YES proto-oncogene 1, Src family tyrosine kinase)
- ZAP70 (zeta chain of T cell receptor associated protein kinase 70)
